CHMP2B
Homo sapiens, Harmonizome dataset Pathway Commons Protein-Protein Interactions

charged multivesicular body protein 2B. This gene encodes a component of the heteromeric ESCRT-III complex (Endosomal Sorting Complex Required for Transport III) that functions in the recycling or degradation of cell surface receptors. ESCRT-III functions in the concentration and invagination of ubiquitinated endosomal cargos into intralumenal vesicles. The protein encoded by this gene is found as a monomer in the cytosol or as an oligomer in ESCRT-III complexes on endosomal membranes. It is expressed in neurons of all major regions of the brain. Mutations in this gene result in one form of familial frontotemporal lobar degeneration. [provided by RefSeq, Jul 2008] (NCBI Entrez Gene Database, 25978)

Link: http://www.ncbi.nlm.nih.gov/gene/25978
Set type: interacting protein
Association: protein-protein associations from low-throughput or high-throughput protein-protein interaction data
Measurement: association by data aggregation

Genes (77):
ATP5F1C, ATP6V0A1, ATP6V1A, ATP6V1B1, ATP6V1B2, ATP6V1C1, ATP6V1D, ATP6V1E1, ATP6V1G1, ATP6V1H, BANF1, CD63, CD9, CENPF, CHMP1A, CHMP1B, CHMP3, CHMP4B, CHMP5, CTSD, DNAJC13, DNAJC5, DPY30, FLOT1, FTH1,
GBA1, GGH, GNB1, IST1, LAMP1, LAMP2, LAMTOR1, MALSU1, MITD1, MYO1B, MYO1D, MYO3B, MYOF, NCSTN, NR4A1, NRF1, PHGDH, PKP4, PLBD1, PNMA1, PPIA, RAB22A, RAB35, RALB, RPS27A,
RRAS, S100A11, SCARB2, SERPINA3, SLC35F6, SQSTM1, STOM, STX8, TACSTD2, TERF2IP, TFRC, TM9SF1, TMEM192, TMOD3, TRAF2, UBA52, UBB, UBC, USP54, USP8, VAMP7, VAMP8, VHL, VPS4A, VPS4B,
VTA1, VTI1B
